# ZNF224 (zinc finger protein 224)

Organism: Homo sapiens
Source: GTRD 20.06
Method: at least one ChIP-seq meta-cluster of the factor in the promoter, -1000 to +100 bp from the transcription start site

Bound genes (1503):
RTN1, TRIM37, GPN3, PIK3R2, GPRC5C, RSBN1L, NMRAL1, APTR, ENSG00000255136, PDCD5, KRI1, BX323046.1, TCF25, ADORA2A, ARHGAP28, PPP2R5A, AC117394.2, ENSG00000235790, PNPLA2, PEDS1, ZNF264, MED31, DRC3, ENSG00000213204, ACKR5,
ANP32B, PDP2, KCNS3, TAF12, RPL13P5, NIPSNAP1, DEGS1, AL590408.1, ZKSCAN5, PABPC4, ANKMY1, RSPO3, PAQR9-AS1, MYO1B, PDCD6IP, TBC1D8, AMDHD1, BOC, ARFIP1, MCM3AP, CNOT6, ZNF613, CAMK4, INO80B-WBP1, HMOX2,
IQCE, NCOA1, ABHD5, NBPF1, HAPLN1, ACBD7, STK32C, FRMD8, EFCAB6-DT, A1BG-AS1, ITGA4, RASGRF2, UBE2Z, SOS2, MAP1LC3B, SPRY1, USP39, EHD4, RNF13, HMMR, NHSL1, STX11, PCSK6, CRPPA, NDOR1,
ENSG00000279140, DRD1, PIBF1, CCDC88C, SRCAP-AS1, SRCAP, BMI1, PPFIA1, SFXN1, TXNDC5, CAMK2G, SINHCAF, PAWR, LDHA, PATJ, JMJD6, FLVCR1, RERE, PDK3, MIR3661, GUSB, PPP1R13B, PNPLA8, CKAP5, WDR4,
LRIG3-DT, PIGP, ZYG11B, PSD3, ZNF134, EPM2A, NEMP2-DT, ENSG00000275646, SMAD5, ACAD10, SLC9A3-OT1, PROKR1, PNLIPRP1, GLCCI1, IFFO2, ENSG00000206120, ST6GALNAC3, PLCL1, DENND4C, CHPT1, OBSL1, TRMU, RFX2, SPATA18, SH3BP2,
ENSG00000274934, ZNRF2, CREB1, ENSG00000276784, DIPK1A, PLEKHA5, JPT1, MIR9-1HG, PPAN-P2RY11, COMMD6, MIR378E, MED13L, NAGLU, ELL, STAG3L5P, JPX, CLDN16, AKAP1, MAN2A2, SYN2, CRACDL, GTF2H1, MAPT, SCAF8, KIF9,
HAPSTR1, AK4, DOCK7, DSTNP2, DGKE, MYO9B, IQGAP3, LINC01558, ENSG00000279259, SCN5A, GMDS-DT, AC116351.2, THAP10, ENSG00000223745, ENSG00000246889, PICART1, AC114488.3, STK32A, E4F1, ALKBH7, ZC3HAV1, TRNP1, TTLL7, ENSG00000279613, UPF1,
PDXP-DT, ENSG00000270780, DICER1, HNRNPH1, RASIP1, ZNF219, PDXDC1, ENSG00000272853, USP13, F3, GDF6, BIRC2, HLCS, CIT, MAML1, AGGF1P9, ABCA17P, AC026202.2, AIFM1, SPECC1L-ADORA2A, ENSG00000216723, PDIA5, AMZ2P1, ZNF721, PPFIA3,
SFT2D2, CHSY1, NFYC, ATXN2, EXOSC10, ENSG00000234509, ENSG00000269961, CMIP, PHOSPHO1, LGALS3, VSNL1, KLHL24, RBM14-RBM4, ENSG00000256632, RSPO1, ENSG00000236274, TMEM165, BCAP29, MT-TL1, HSD17B14, NEO1, STXBP2, RABGAP1L-DT, VPS33B-DT, PPIL4,
MARCHF5, ELOA, CPEB3, TATDN2, TBX6, MTCO3P12, TAB2, DLL1, NSG1, ZFYVE28, ZDHHC5, IL1R1, RCC1, ANKRD13C-DT, CD276, ENSG00000271784, KLHL11, PLSCR3, ARSG, SRSF2, ZNF329, AC008735.1, TMEM135, ITPRIPL2, ENSG00000225398,
SLC22A5, SNX33, CATSPER2P2, DYNC2I2, CAMK2D, CEP43, ITPR1-DT, AL353708.1, LOC101929609, FAM184A, GAK, UBTF, PRELID3B, UACA, MSH3, DBI, PALS2, DBNDD2, SYVN1, MRPS23, KRT23, JADE3, KLHL18, AC005225.2, ASNS,
RP9, VCF1, GCLM, COL6A1, VRK2, WIPI2, RRAGD, LINC01011, LETR1, TMEM201, PKD2, LIPT2, CEP290, AMZ2, HSPE1-MOB4, IRF2BP2, ZNF385B, RAP2B, PHF10, MTHFR, FOXJ3, ENSG00000265451, STRADB, SEC31A, LOC124900217,
CDK13, TSSK3, FLJ38576, GAS6-DT, PACS2, DNAJC1, RBM17, ACP6, ZBTB2, MTHFS, MAG, SOD2, AC116021.1, TRMT10A, TYK2, LINC02593, PTTG1IP, LINC02613, CDCA7L, C2CD5, ENSG00000259258, ENSG00000283563, GPR180, TBK1, ENSG00000267280,
ASPSCR1, MTMR4, LOC124900275, TMCO1, NGFR, ACAP2, KCNK12, AC128687.2, DRC8, HIPK3, DNAJB5-DT, AOPEP, TTC36-AS1, MKS1, AC005609.2, DNAH14, UTP14A, PSMD9, BCL11A, ZSWIM6, ZNF483, ZNF155, PEAR1, SEC61A2, SLC35E1,
MEAK7, POLR3G, ARPC5L, TMEM178B, ENSG00000250666, ARID1B, FAM169A, MARK1, LAGE3, MIR3621, SFMBT1, ENSG00000226419, AC063976.1, ZNF566-AS1, ANKRD13A, TMX4, COL2A1, SLC16A1, USP4, LINC00269, TBX2, ELOVL2-AS1, LINC01567, PEX11B, ENSG00000249494,
SLC25A36, PPA1, EXOC5, CDC42BPA, PINK1, RNF24, AANAT, ALKBH5, LBHD1, ZCCHC17, ENSG00000277099, TMEM171, BCAR3, CFAP99, Z94721.1, LRRC28, SLC25A24, ZNF345, IL15RA, YIPF4, GCFC2, MARK2, PEX6, SENP8, ADRM1,
HTR1B, FAM234B, AL023806.1, ICAM5, DGAT2, AC003102.1, ERAP1, WTAP, CGGBP1, MIR4710, ABCC11, ENSG00000273025, RANBP2, NUP85, NIPAL2, AL135905.1, NOC4L, CTBP2, MIR6720, NDUFB10, RPP38-DT, EIF2B3, NDUFV3, AL031848.2, SF3B2,
DDI2, SEMA4B, AL592494.2, RNF4, ACOT7, HACD3, PRRT3-AS1, PNPLA7, ARV1, AC004839.2, SHISAL2B, AXIN2, COTL1, PRMT7, TARS3, ASIC3, MTND5P11, LIPT2-AS1, WDR45B, EZH2, OSMR, CROT, ANO10, PALM, CNRIP1,
PTCRA, BRF1, DHFR, COX8CP1, ABCA3, ZBED8L, GMNN, PAG1, ABCB10, LOC101927993, ENSG00000224505, C5orf63, PSMB4, NUDCD2, ZNF398, ENSG00000258010, MGAT3, RNF187, ABCB6, AGBL5, LRRC8C, MBLAC2, COQ8A, CEP89, AEBP2,
MYO9A, TACO1, MGAT1, ENSG00000223473, LRPPRC, ICAM3, ST20-MTHFS, GCAT, LRRC20, C7orf25, PARL, TAGAP-AS1, ADGRG6, MIR760, LRP4-AS1, BPTF, KCTD13, HNRNPA0, HEXIM2, PRRC1, UROD, ENSG00000262879, CPLX2, IGFBP3, RABGAP1L,
UCHL3, ARPIN-AP3S2, ENSG00000258982, ENSG00000228624, ACD, OST4, SENP3, TUBB2A, PADI1, SMIM13, ABHD18, PNKD, ANKRD6, DOC2A, YIPF6, ENSG00000233871, ENSG00000217746, RBM14, HPS6, MIR762HG, LRIG3, ADCY1, IL6ST-DT, TSTD2, DDX42,
TP53TG1, CDR2-DT, SPEF2, PLD1, RSL24D1, KLHL25, FLJ13224, SOX9-AS1, ASCC3, SRSF1, CALCR, UBA5, C15orf61, CCDC57, NDUFS6, AC121761.2, AIG1, LEF1, ZDHHC1, KCNK7, ERC1, DNAJB5, ENSG00000279393, NRG2, ORMDL1,
PRPH, MAT2A, RMND5B, CLCN6, SYT9, BRAF, SELENOS, LGR4, ENSG00000267475, IFNAR1, LONRF1, WRNIP1, TRIM14, MPC1, LRATD2, CALCOCO2, RBM20, CLSTN2, PTP4A1, SFTPC, MT-RNR1, SLC4A8-AS1, PSMC1, TGFBRAP1, PSME3,
ZNF584, CENPT, PTPA, AL445531.1, SSU72-AS1, RCAN1, POLE, RHOBTB3, C1orf50, TSPAN12, PLCG1, TTLL1, ZNF615, LIMA1, GFER, NET1, AC004803.1, AZI2, PRKAR2A-AS1, EMBP1, TRAK2, MBOAT7, AC022916.1, AACSP1, PHRF1,
ENSG00000280426, DIP2A, ATP13A1, VTI1B, LIMS1, RNF217, BAG5, ENSG00000271991, EIF5, STUB1, RGS7, ELAVL1, ENSG00000255892, SCN8A, ACOT6, RAB23, AC067750.1, PNRC2, CDCA8, INO80E, DUSP6, STARD8, MCCC1, MAPK9, SURF4,
GLIPR1L1, NOD2, FAM120C, PRDM2, TNIP2, PSMG1, ENSG00000254010, AL035420.3, RUNDC3B, YKT6, KAT6B, FDXR, MYCBP2-AS1, YPEL2, QKI, APRT, CENPP, ENSG00000263917, NYAP1, HIRIP3, ESYT2, EIF4A1, CDC14B, PMS1, AP3D1,
COA8, TXNDC15, GGPS1, MRPL12, YY1AP1, LCN9, SRD5A3-AS1, IRX3, PPIC, COBLL1, ZNF655, PGPEP1, FJX1, ALDH3B1, FKBP8, COQ9, AKTIP, ADAMTS1, FBXL3, ROMO1, FITM2, SIX4, THTPA, URB2, MTHFD1L,
PKM, SPRY4, ENSG00000279446, AC001226.1, TMEM50B, ENSG00000271200, PPP1R8, RAVER2, ZMIZ2, PCNT, SPOP, RN7SL448P, ENSG00000261423, TRAIP, QTRT1, PHACTR2, GNB4, FANCB, KCNJ2, SLC60A1, CMKLR2, AC027644.3, HSDL2, GPS2, CDR2,
PPARG, ENSG00000241043, KIF21A, PDZRN3, PATZ1, KCTD20, AC009061.1, SALL1, TNKS2-DT, ADPGK, AK2, TSEN54, TMEM170B, AC026202.3, PDCD2, ENSG00000260000, PLBD2, BLVRB, GORASP2, ENSG00000264187, ISG20, ZBED5, ENSG00000282996, ELOVL7, APBA3,
UBE3A, FOXJ2, NME1, PSEN2, GALT, UROS, BMPR1A, MXD1, CFDP1, FECH, MAST3, MTR, BCL9, ENSG00000248275, SIVA1, TSPAN9, MBTPS1, SRM, KIF3A, SH2D2A, LMO2, FBF1, PLEKHF1, CDYL, WEE2-AS1,
ENSG00000188280, NDUFA11, ZNF786, CPD, AFF1, DALRD3, TBC1D8-AS1, PGD, DYNLT2, AP5M1, USP25, SLC75A1, CRTC3, TSLIG1, MTMR2, LARP1B, NCOR1, AHCYL1, PDCD2L, AL512625.2, RNF213-AS1, LRRC4, LMO7-AS1, MAP3K4-AS1, PHF21A,
ECHDC2, RNF19B, FUS, TRBV17, MFSD8, CYB5D2, LGI3, DCUN1D3, SLC22A2, AGA, HSPE1, SAFB, MICALL1, MEF2D, SLC24A4, ISM1, AC005229.4, KDM2A, PKIG, KDM5B, RALGPS2, ARRB1, ADAMTSL3, RPS6KL1, CPT2,
TMEM25, RPSAP31, TCP11L1, ADAM15, CKMT2-AS1, CBX1, TUBD1, ROR1, C2orf76, RPS21, RSAD1, ACTR2, MYB, ITGB2-AS1, TRIM11, UBE2D1, B4GALT4, CD320, ENSG00000225850, PPP2CA, ENSG00000259066, C1orf122, ENSG00000259685, PITPNC1, DAP3,
PNMT, CCN2, CCDC92B, CYP51A1-AS1, BRICD5, CBR3, PWWP2A, DSE, AC005332.1, P3H4, HYLS1, SEMA6A-AS1, AKNAD1, CDADC1, IL5, CYREN, SLC35F3, MFN2, SLC40A1, TFRC, TM9SF3, SSBP1, ACAN, MYO18A, ENSG00000273088,
CCDC47, ENSG00000266036, SCAANT1, FLG-AS1, PARP12, SLC66A3, ELAVL4, MYH10, SRGAP1, ENSG00000229766, PRMT2IP, MPHOSPH10P1, GIT2, ENSG00000283580, SETBP1, BRAP, SLC22A23, CHD1, MIR3936HG, LYPD6, ERMP1, GLUL, PRR5, SLC22A4, MACF1,
RBBP4, L3HYPDH, ACOT13, TENT4B, PLCB2, BCCIP, ZNF697, FUBP1, NACAD, MAP3K3, ZDHHC23, SLC66A2, ALS2, HPS5, LRRC49, PAXIP1, ENSG00000272931, LTAP1, AKIRIN1, TSC22D2, IMPDH1, TUBGCP6, HOXD8, CFLAR, SPTBN4,
ZNF771, AP3S1, DUS2, GLS, MDH2, CCN6, FSCN1, AC027682.2, PPIA, ENSG00000271192, AL080276.2, ENSG00000215878, AC138207.4, LOC124903031, TMEM39B, ENSG00000149557, SUV39H2, CCNK, IQCH-AS1, PTBP3, ZRANB3, GALNS, DNAJC14, CLTB, FKBP10,
COL20A1, BECN1, NKAIN1, DYNLT1, ENSG00000215464, IGSF11, RPAP2, SLC4A8, LRRC8D, ENSG00000232098, THAP9, RHBDF2, OSCP1, IQCH, NBPF3, AL139286.2, STYX, TTC23, CDYL-AS1, AC007405.3, OSTM1, ABCA11P, ENSG00000176700, PLA2G4E-AS1, MED15,
USP3, HUNK, ENSG00000223725, C10orf143, TSEN34, CCDC38, SEPTIN10, AL390866.1, HECTD3, MAPKAPK5-AS1, MYLIP, PYGO2, OXSR1, POLG, GATAD2A, ERI2, SFSWAP, MT-TP, ATP1B1, MFSD11, ENSG00000247735, SRSF10, WDR90, ENSG00000266929, OTUB1,
RELA, FAM217B, PPIF, AC107373.2, SNX9, ITGB1, GOPC, WDR26, HTATSF1, DDX19A, EPM2A-DT, TRIM47, TIAM2, HDGFL3, BCL2L11, MISFA, USP33, AL139288.1, EEA1, SEMA6D, SLC35B3, CELSR1, IPO5, LOC100631243, OLIG1,
ENSG00000254779, TUBA1C, CADM2, HDAC4, WAPL, ATP6V1G2, MEGF8, DPP8, TSEN15, ARIH1, EEF1AKMT1, DICER1-AS1, C1QBP, ADGRF3, RGMA, HDAC2, ZFYVE9, SSU72, SLC16A6, ZSCAN32, METTL23, LMAN2, ZNF331, NAPA, DUSP22,
TMEM150B, ENSG00000197943, PXT1, PIERCE1, RBBP9, ENSG00000267147, JKAMP, DPM1, LRRC8C-DT, GON4L, EP300-AS1, NKX6-1, ENSG00000262660, C3orf38, WDFY3, THAP9-AS1, ENSG00000224337, TEX38, SNX24, C7orf57, GBF1, HIVEP3, ABL2, MTA2, B3GAT1-DT,
ZCCHC18, RAD50, SAMD11, ENTREP3, ENSG00000234350, B4GALT6, OGFOD3, MT-TF, ZNF706, PPP6R1, RAB7A, DMXL1, PTBP2, HELZ, ENSG00000230641, COG1, AFDN, TTK, RAB40C, ENSG00000259843, PARP16, AC012508.1, ENSG00000260018, ZNF233, RPLP2,
CCNQ, ZFP1, EMX1, ACSL3, CDK12, PCYOX1, NFATC3, C17orf100, CBR3-AS1, TDP2, HSPD1, ENSG00000213888, UAP1L1, ACTR3B, AKAP7, LINC02482, ENSG00000230021, ELAC2, SELENOI, FAM174C, MAST1, DHX30, SNX30-DT, MTCL2, MYBL1,
IMP3, TTC33, EIF4A3, NUP153, SETBP1-DT, PHF5A, NCDN, RAB3A, HBEGF, HDAC4-AS1, NOL8, DUX4L17, TRMT9B, HAUS8, Z93930.2, OSBPL6, STKLD1, ENSG00000260081, AKAP8, UHMK1, ZZEF1, LENG8, MAP7-AS1, KRCC1, PYCR2,
TP53TG5, ENSG00000227775, H2BC26, DNM1L, WDR25, PTP4A2, LYPD1, CCBE1, ENSG00000233246, USP47, AC005746.2, EXOSC3, LMO7, AC017100.1, MIR1302-3, ITGA3, B3GALNT2, AC242426.3, CNIH3, KIAA1958, PWP1, RN7SKP154, IGSF9B, ENSG00000228173, ACAT2,
ENSG00000261553, SV2B, MT-ND1, DGAT2-DT, DYNC1LI1, MANEAL, PIK3C2B, IGHVII-30-1, CDC27, NGRN, MIER1, APLP2, TMEM203, PPP1R3C, WASH3P, DNAJC2, ARPIN, INSYN1, ENSG00000261804, CXCR6, CD68, GTF2I, BTNL12P, TP53BP2, PGR,
AC118755.2, RC3H1-DT, RBBP6, PXK, LENG8-AS1, ENSG00000279986, RPLP1, MCL1, RIPOR1, ADAP2, DPYSL3, LYRM1, SDHAP4, MOCS1, P4HA3-AS1, AL049597.2, RRM2, AC092143.2, PKP4, DNER, COL6A3, AKAP1-DT, RPS7, DDX3X, ABLIM2,
GTF2F1, AL357033.1, IGF2BP3, SEC61A1, JMJD1C, ERBIN, TMEM114, ENSG00000272752, AC068831.6, ENSG00000260469, PRKAR1A, SAMD4A, MAPKAPK5, OLFML2B, AL049796.1, LUC7L, PRELID1, WEE1, TRAPPC3, ENSG00000256500, SEPTIN4, ENSG00000259347, HSD11B2, MBOAT1, AL158152.2,
ENSG00000250343, CLN5, TMEM248, CACNA1G, LACTB, PPP1R1C, ANKRD20A8P, ENSG00000275674, AL450344.3, GALNT2, AC010336.3, PRR7, EIF4ENIF1, ENSG00000249673, NOS1AP, EDEM1, CCNJL, RLIG1, NELFA, ITPRIP, CCNYL1, FLCN, TRAPPC10, STUM, NLGN1-AS1,
SCO1, ZNF74, SDK1, GSDMA, SLC12A7, INKA2, ADAMTS17, FLT4, RERGL, ZCCHC9, TMTC3, GYG1, MYL12A, CEP57L1, ZXDC, TTC32, WDFY3-AS2, AC242426.2, TPI1, G3BP2, CAPN5, SYNJ2, HNRNPAB, FIMP1, FTSJ3,
PPAN, CANX, AC009309.1, ENSG00000258072, PSMC5, ENSG00000225446, DBNL, SLC7A6OS, XBP1, LINC02901, ENSG00000230185, PDE4A, CNEP1R1, SIGMAR1, AK5, MKNK1, AC005759.1, DDX51, MDM4, LRRC59, CTSH, PPP4R3A, HEXD, GRIN1, SUSD4,
RPL14, RAD23A, MRFAP1L2, ENSG00000263963, AL354811.1, PRICKLE1, ACAD11, ENSG00000228201, ANGPTL6, UGCG, PTPRG, ENSG00000261420, DLX6, IPO13, KCNK1, CASD1, TMEM198B, ATXN2-AS, DLX1, PKN2, CHPF2, MLF2, EDC4, STX10, ZCWPW2,
NPPB, AC010913.1, TNNC2, AZIN2, FLVCR1-DT, MEAF6, COL4A2, ENSG00000271949, TMEM175, SLFN5, RAD52, HDAC7, MTTP, TRIM52, FAM174B, ZNF337-AS1, YTHDF2, SESN1, KRTAP12-1, ENSG00000283590, ENSG00000274430, FMNL2, FZD8, CYSTM1, RN7SL319P,
ENSG00000258077, DUSP28, C2orf42, GIPC2, FANCA, C4orf36, DAG1, RPS6KB1, ENSG00000283208, NFIX, MIR1258, PALM2, COL4A1, CHEK1, LINC01844, SNORA24B, MLST8, NEMP2, KLF11, MTNAP1, ENSG00000277524, FOXF2, CBR1, SEPHS2, ACBD3,
ZNF843, UBAP2L, PML, SNX21, HOXD3, ATG10, PIWIL4, ACOX3, MIR1915, RAG1, PRC1, BNIP3, IGLV3-7, PAQR9, CFAP206, RNU4ATAC, ENSG00000258665, ITGA11, ATPAF1, ATG12, MAP7D1, NCBP1, OTOA, GADD45A, AKAP8L,
DLST, LSM14A, LOC115308161, PKMYT1, DLX2-DT, KDM7A, SNRNP40, RASSF1, KHDRBS1, ENSG00000270177, CDC40, SAMD5, NFKBIZ, AC073046.1, RGS6, DNAJB4, HMGB3P22, WDR47, TCOF1, ELOVL2, MKI67, CHRD, NAE1, MAPK9-DT, ENSG00000236491,
ENSG00000229388, ASH1L, IER2, AC095057.2, ZNF174, ROCK1, SEMA3F, C5orf24, XPO6, PEDS1-UBE2V1, AC037486.1, ENSG00000223635, GEMIN5, EXOSC4, YY1, SEPTIN1, BDNF-AS, IFNGR1, AGO3, HPSE, ZNF428, LINC01703, CPQ, GLB1L3, MOSPD2,
LOC105372295, HLCS-AS1, EGLN1, COL19A1, NKAIN2, GPSM2, LDHB, INO80B, CTR9, MMP25, AURKAIP1, AL133346.1, ACADS, ENSG00000280186, YBEY, ZNF747-DT, CDK5RAP1, MRS2, SLC2A1-DT, SDC1, PTPRJ, PSMC2, GLMN, MICU3, DNM3,
ATRNL1, STYXL1, MACIR, AL160313.1, ARID4B, MRPL36, POLD3, ENSG00000280331, CELF6, BIVM, ATP5F1D, SNRNP70, GUK1, BMP4, EFCAB6, IMMT, SHH, AC009163.7, DDX19A-DT, NEIL1, LYSET, HNRNPU, PTPN18, CCDC88C-DT, CDH23,
ENSG00000272410, ENDOV, LOX
